TRB2 (AT5G67580) (part 2 of 2)
Arabidopsis thaliana, AGRIS AtRegNet

DAP-seq targets, PMID 27203113, continued:
AT4G08455, AT4G08460, AT4G08510, AT4G08580, AT4G08593, AT4G08610, AT4G08740, AT4G08760, AT4G08800, AT4G08868, AT4G08876, AT4G08910, AT4G08940, AT4G08945, AT4G08967, AT4G09040, AT4G09060, AT4G09110, AT4G09120, AT4G09143, AT4G09316, AT4G09450, AT4G09462, AT4G09640, AT4G09644,
AT4G09870, AT4G09987, AT4G10050, AT4G10150, AT4G10160, AT4G10200, AT4G10265, AT4G10280, AT4G10290, AT4G10390, AT4G10450, AT4G10490, AT4G10596, AT4G10630, AT4G10655, AT4G10680, AT4G10695, AT4G10700, AT4G10730, AT4G10740, AT4G10790, AT4G10890, AT4G10925, AT4G10970, AT4G11200,
AT4G11400, AT4G11570, AT4G11590, AT4G11630, AT4G11642, AT4G11730, AT4G11750, AT4G11950, AT4G12050, AT4G12060, AT4G12090, AT4G12130, AT4G12210, AT4G12540, AT4G12545, AT4G12600, AT4G12670, AT4G12690, AT4G12700, AT4G12750, AT4G12790, AT4G12850, AT4G12915, AT4G12980, AT4G13190,
AT4G13200, AT4G13215, AT4G13266, AT4G13285, AT4G13450, AT4G13455, AT4G13490, AT4G13530, AT4G13575, AT4G13620, AT4G13720, AT4G13760, AT4G13840, AT4G13885, AT4G13960, AT4G14060, AT4G14105, AT4G14165, AT4G14290, AT4G14330, AT4G14342, AT4G14385, AT4G14490, AT4G14530, AT4G14730,
AT4G14743, AT4G14840, AT4G14970, AT4G15000, AT4G15010, AT4G15030, AT4G15260, AT4G15460, AT4G15475, AT4G15730, AT4G15790, AT4G15953, AT4G15960, AT4G16030, AT4G16045, AT4G16141, AT4G16162, AT4G16165, AT4G16200, AT4G16240, AT4G16430, AT4G16460, AT4G16550, AT4G16580, AT4G16660,
AT4G16745, AT4G16765, AT4G16880, AT4G16930, AT4G17020, AT4G17080, AT4G17140, AT4G17200, AT4G17310, AT4G17390, AT4G17430, AT4G17440, AT4G17483, AT4G17616, AT4G17660, AT4G17700, AT4G17720, AT4G17740, AT4G17790, AT4G17800, AT4G17900, AT4G17915, AT4G17950, AT4G17990, AT4G18030,
AT4G18110, AT4G18260, AT4G18330, AT4G18335, AT4G18340, AT4G18372, AT4G18450, AT4G18540, AT4G18820, AT4G18850, AT4G18905, AT4G19070, AT4G19160, AT4G19190, AT4G19400, AT4G19452, AT4G19590, AT4G19645, AT4G19730, AT4G19800, AT4G19829, AT4G19865, AT4G19930, AT4G19950, AT4G19980,
AT4G20000, AT4G20095, AT4G20160, AT4G20190, AT4G20290, AT4G20320, AT4G20330, AT4G20340, AT4G20800, AT4G20810, AT4G20820, AT4G20920, AT4G21010, AT4G21105, AT4G21110, AT4G21170, AT4G21363, AT4G21620, AT4G21950, AT4G22165, AT4G22180, AT4G22320, AT4G22360, AT4G22505, AT4G22545,
AT4G22720, AT4G22760, AT4G22800, AT4G22870, AT4G22900, AT4G22980, AT4G23120, AT4G23500, AT4G23515, AT4G23520, AT4G23530, AT4G23540, AT4G23670, AT4G23740, AT4G23860, AT4G23960, AT4G24060, AT4G24200, AT4G24300, AT4G24480, AT4G24652, AT4G24760, AT4G24805, AT4G24860, AT4G25020,
AT4G25210, AT4G25300, AT4G25320, AT4G25510, AT4G25670, AT4G25672, AT4G25730, AT4G25870, AT4G25885, AT4G26170, AT4G26210, AT4G26280, AT4G26920, AT4G26965, AT4G27090, AT4G27435, AT4G27680, AT4G27740, AT4G27880, AT4G27890, AT4G28100, AT4G28260, AT4G28440, AT4G28703, AT4G28790,
AT4G28930, AT4G28940, AT4G29030, AT4G29050, AT4G29570, AT4G29580, AT4G29600, AT4G29620, AT4G29630, AT4G29654, AT4G29760, AT4G29770, AT4G29920, AT4G29970, AT4G30030, AT4G30050, AT4G30170, AT4G30230, AT4G30260, AT4G30310, AT4G30350, AT4G30370, AT4G30390, AT4G30470, AT4G30760,
AT4G30800, AT4G30880, AT4G30975, AT4G30990, AT4G30993, AT4G31040, AT4G31200, AT4G31340, AT4G31351, AT4G31440, AT4G31510, AT4G31615, AT4G31620, AT4G31650, AT4G31790, AT4G31880, AT4G31930, AT4G31960, AT4G31980, AT4G32060, AT4G32375, AT4G32510, AT4G32560, AT4G32600, AT4G32605,
AT4G32640, AT4G32760, AT4G32800, AT4G32915, AT4G32990, AT4G33060, AT4G33080, AT4G33140, AT4G33230, AT4G33370, AT4G33420, AT4G33760, AT4G33770, AT4G33800, AT4G33810, AT4G33820, AT4G33840, AT4G33850, AT4G33890, AT4G33910, AT4G33970, AT4G34215, AT4G34265, AT4G34320, AT4G34419,
AT4G34450, AT4G34600, AT4G34660, AT4G34670, AT4G34760, AT4G34800, AT4G34910, AT4G34950, AT4G35120, AT4G35500, AT4G35510, AT4G35589, AT4G35880, AT4G36120, AT4G36210, AT4G36390, AT4G36430, AT4G36550, AT4G36680, AT4G36850, AT4G36860, AT4G36960, AT4G37090, AT4G37100, AT4G37210,
AT4G37440, AT4G37550, AT4G37570, AT4G37820, AT4G37860, AT4G38215, AT4G38790, AT4G38810, AT4G38825, AT4G38940, AT4G39200, AT4G39420, AT4G39470, AT4G39590, AT4G39670, AT4G39720, AT4G39750, AT4G39756, AT4G39820, AT4G39860, AT4G40030, AT4G40040, AT4G40070, AT59, AT5G01010,
AT5G01090, AT5G01110, AT5G01230, AT5G01350, AT5G01380, AT5G01710, AT5G01712, AT5G01740, AT5G01881, AT5G02025, AT5G02060, AT5G02460, AT5G02480, AT5G02590, AT5G02670, AT5G02920, AT5G02930, AT5G02960, AT5G02990, AT5G03000, AT5G03060, AT5G03220, AT5G03320, AT5G03390, AT5G03510,
AT5G03660, AT5G03710, AT5G03858, AT5G03880, AT5G03890, AT5G03970, AT5G03990, AT5G04120, AT5G04238, AT5G04310, AT5G04600, AT5G04670, AT5G04970, AT5G05020, AT5G05050, AT5G05100, AT5G05110, AT5G05240, AT5G05360, AT5G05570, AT5G05600, AT5G05650, AT5G05720, AT5G05965, AT5G05990,
AT5G06110, AT5G06125, AT5G06165, AT5G06265, AT5G06270, AT5G06440, AT5G06520, AT5G06560, AT5G06670, AT5G06740, AT5G06810, AT5G07170, AT5G07310, AT5G07400, AT5G07580, AT5G07740, AT5G07800, AT5G07970, AT5G07980, AT5G08090, AT5G08110, AT5G08180, AT5G08220, AT5G08230, AT5G08305,
AT5G08360, AT5G09210, AT5G09225, AT5G09340, AT5G09390, AT5G09560, AT5G09570, AT5G09630, AT5G09770, AT5G09830, AT5G09880, AT5G09975, AT5G10110, AT5G10130, AT5G10150, AT5G10200, AT5G10650, AT5G10780, AT5G10900, AT5G10950, AT5G10960, AT5G10970, AT5G10980, AT5G11130, AT5G11350,
AT5G11470, AT5G11580, AT5G11660, AT5G11850, AT5G11900, AT5G11980, AT5G12050, AT5G12120, AT5G12220, AT5G12240, AT5G12360, AT5G13100, AT5G13130, AT5G13240, AT5G13340, AT5G13660, AT5G13825, AT5G13890, AT5G13917, AT5G14050, AT5G14290, AT5G14500, AT5G14730, AT5G14900, AT5G14940,
AT5G15200, AT5G15510, AT5G15546, AT5G15570, AT5G15750, AT5G15820, AT5G15948, AT5G15950, AT5G16060, AT5G16070, AT5G16090, AT5G16130, AT5G16160, AT5G16200, AT5G16300, AT5G16470, AT5G16550, AT5G16567, AT5G16610, AT5G16640, AT5G16680, AT5G16880, AT5G16920, AT5G16960, AT5G17010,
AT5G17070, AT5G17073, AT5G17100, AT5G17110, AT5G17250, AT5G17440, AT5G17510, AT5G17530, AT5G17580, AT5G17650, AT5G17700, AT5G17725, AT5G17740, AT5G17900, AT5G17930, AT5G18190, AT5G18350, AT5G18380, AT5G18420, AT5G18720, AT5G18740, AT5G18840, AT5G18940, AT5G19030, AT5G19050,
AT5G19165, AT5G19172, AT5G19257, AT5G19430, AT5G19480, AT5G19490, AT5G19510, AT5G19590, AT5G19700, AT5G19880, AT5G19890, AT5G19970, AT5G20160, AT5G20290, AT5G20370, AT5G20670, AT5G21280, AT5G21378, AT5G21960, AT5G22070, AT5G22100, AT5G22150, AT5G22270, AT5G22280, AT5G22340,
AT5G22440, AT5G22450, AT5G22470, AT5G22480, AT5G22620, AT5G22670, AT5G22791, AT5G22794, AT5G22810, AT5G22840, AT5G22870, AT5G22875, AT5G22930, AT5G23155, AT5G23280, AT5G23340, AT5G23370, AT5G23405, AT5G23535, AT5G23540, AT5G23680, AT5G23989, AT5G24040, AT5G24050, AT5G24070,
AT5G24130, AT5G24210, AT5G24318, AT5G24320, AT5G24620, AT5G24650, AT5G24735, AT5G24740, AT5G24820, AT5G24840, AT5G24890, AT5G24940, AT5G25170, AT5G25270, AT5G25280, AT5G25290, AT5G25305, AT5G25320, AT5G25340, AT5G25450, AT5G25470, AT5G25475, AT5G25510, AT5G25560, AT5G25580,
AT5G25590, AT5G25820, AT5G25850, AT5G25860, AT5G26330, AT5G26345, AT5G26360, AT5G26590, AT5G26610, AT5G26620, AT5G26622, AT5G26630, AT5G26710, AT5G26749, AT5G26848, AT5G26850, AT5G27020, AT5G27120, AT5G27220, AT5G27230, AT5G27280, AT5G27300, AT5G27330, AT5G27490, AT5G27505,
AT5G27510, AT5G27606, AT5G27700, AT5G27860, AT5G27885, AT5G27970, AT5G28060, AT5G28145, AT5G28150, AT5G28253, AT5G28288, AT5G28295, AT5G28300, AT5G28463, AT5G28464, AT5G28469, AT5G28497, AT5G28500, AT5G28524, AT5G28550, AT5G28622, AT5G28625, AT5G28641, AT5G28690, AT5G28710,
AT5G28760, AT5G28785, AT5G28830, AT5G28880, AT5G28892, AT5G28917, AT5G28923, AT5G28930, AT5G29015, AT5G29624, AT5G29629, AT5G29720, AT5G29805, AT5G30390, AT5G30490, AT5G30495, AT5G30584, AT5G31804, AT5G31821, AT5G32450, AT5G32471, AT5G32522, AT5G32605, AT5G32825, AT5G33150,
AT5G33175, AT5G33230, AT5G33250, AT5G33253, AT5G33260, AT5G33370, AT5G33390, AT5G33420, AT5G33421, AT5G33432, AT5G33624, AT5G33715, AT5G34560, AT5G34770, AT5G34828, AT5G34832, AT5G34834, AT5G34839, AT5G34849, AT5G34852, AT5G34869, AT5G35073, AT5G35111, AT5G35118, AT5G35200,
AT5G35207, AT5G35230, AT5G35354, AT5G35356, AT5G35405, AT5G35450, AT5G35470, AT5G35495, AT5G35601, AT5G35608, AT5G35680, AT5G35688, AT5G35698, AT5G35753, AT5G35760, AT5G35775, AT5G35780, AT5G35802, AT5G35910, AT5G35930, AT5G36130, AT5G36160, AT5G36185, AT5G36190, AT5G36200,
AT5G36210, AT5G36223, AT5G36240, AT5G36270, AT5G36280, AT5G36290, AT5G36980, AT5G36990, AT5G37040, AT5G37070, AT5G37170, AT5G37200, AT5G37220, AT5G37240, AT5G37280, AT5G37380, AT5G37400, AT5G37470, AT5G37710, AT5G37870, AT5G38000, AT5G38080, AT5G38195, AT5G38197, AT5G38200,
AT5G38210, AT5G38230, AT5G38386, AT5G38393, AT5G38490, AT5G38600, AT5G38610, AT5G38620, AT5G38680, AT5G38720, AT5G38760, AT5G38810, AT5G38920, AT5G38975, AT5G39020, AT5G39110, AT5G39205, AT5G39230, AT5G39250, AT5G39390, AT5G39540, AT5G39580, AT5G39590, AT5G39600, AT5G39630,
AT5G39850, AT5G39880, AT5G39940, AT5G40030, AT5G40040, AT5G40150, AT5G40275, AT5G40340, AT5G40382, AT5G40460, AT5G40470, AT5G40490, AT5G40530, AT5G40605, AT5G40630, AT5G40800, AT5G40847, AT5G40880, AT5G41030, AT5G41100, AT5G41120, AT5G41130, AT5G41140, AT5G41310, AT5G41401,
AT5G41491, AT5G41500, AT5G41710, AT5G41774, AT5G41980, AT5G41992, AT5G42010, AT5G42190, AT5G42223, AT5G42320, AT5G42330, AT5G42350, AT5G42430, AT5G42445, AT5G42591, AT5G42635, AT5G42640, AT5G42760, AT5G42960, AT5G43150, AT5G43175, AT5G43200, AT5G43390, AT5G43410, AT5G43460,
AT5G43570, AT5G43590, AT5G43620, AT5G43725, AT5G43800, AT5G43822, AT5G44010, AT5G44020, AT5G44060, AT5G44150, AT5G44170, AT5G44250, AT5G44345, AT5G44350, AT5G44360, AT5G44375, AT5G44400, AT5G44417, AT5G44470, AT5G44540, AT5G44572, AT5G44590, AT5G44600, AT5G44680, AT5G44690,
AT5G44720, AT5G44760, AT5G44860, AT5G44925, AT5G44970, AT5G45120, AT5G45190, AT5G45200, AT5G45230, AT5G45276, AT5G45410, AT5G45500, AT5G45510, AT5G45620, AT5G45660, AT5G45730, AT5G45740, AT5G45760, AT5G45850, AT5G45960, AT5G46000, AT5G46030, AT5G46070, AT5G46170, AT5G46260,
AT5G46310, AT5G46430, AT5G46440, AT5G46550, AT5G46560, AT5G46610, AT5G46710, AT5G46720, AT5G46840, AT5G46890, AT5G46900, AT5G47090, AT5G47160, AT5G47310, AT5G47380, AT5G47430, AT5G47480, AT5G47510, AT5G47690, AT5G47950, AT5G47980, AT5G48020, AT5G48280, AT5G48340, AT5G48500,
AT5G48560, AT5G48605, AT5G48610, AT5G48630, AT5G48680, AT5G48780, AT5G48800, AT5G49060, AT5G49120, AT5G49170, AT5G49200, AT5G49220, AT5G49260, AT5G49334, AT5G49420, AT5G49580, AT5G49610, AT5G49750, AT5G49770, AT5G49780, AT5G49790, AT5G50100, AT5G50290, AT5G50315, AT5G50910,
AT5G50915, AT5G50940, AT5G51250, AT5G51260, AT5G51300, AT5G51370, AT5G51490, AT5G51580, AT5G51590, AT5G51795, AT5G51880, AT5G51980, AT5G52180, AT5G52330, AT5G52530, AT5G52540, AT5G52620, AT5G52760, AT5G52770, AT5G52790, AT5G52890, AT5G52940, AT5G53045, AT5G53070, AT5G53140,
AT5G53144, AT5G53150, AT5G53220, AT5G53230, AT5G53440, AT5G53486, AT5G53490, AT5G53620, AT5G53635, AT5G53650, AT5G53680, AT5G53710, AT5G53720, AT5G53830, AT5G53880, AT5G54045, AT5G54067, AT5G54148, AT5G54150, AT5G54240, AT5G54360, AT5G54410, AT5G54450, AT5G54480, AT5G54531,
AT5G54540, AT5G54630, AT5G54780, AT5G54855, AT5G54880, AT5G55040, AT5G55270, AT5G55290, AT5G55450, AT5G55610, AT5G55670, AT5G55960, AT5G55980, AT5G56040, AT5G56050, AT5G56190, AT5G56200, AT5G56260, AT5G56369, AT5G56370, AT5G56390, AT5G56400, AT5G56410, AT5G56430, AT5G56560,
AT5G56570, AT5G56820, AT5G56865, AT5G56910, AT5G57040, AT5G57120, AT5G57130, AT5G57200, AT5G57210, AT5G57460, AT5G57640, AT5G57710, AT5G57730, AT5G57790, AT5G57820, AT5G58005, AT5G58160, AT5G58280, AT5G58400, AT5G59050, AT5G59060, AT5G59230, AT5G59305, AT5G59350, AT5G59945,
AT5G60010, AT5G60030, AT5G60050, AT5G60080, AT5G60090, AT5G60130, AT5G60390, AT5G60430, AT5G60470, AT5G60560, AT5G60610, AT5G60615, AT5G60670, AT5G60680, AT5G60840, AT5G60980, AT5G60990, AT5G61120, AT5G61140, AT5G61290, AT5G61560, AT5G61620, AT5G61670, AT5G61750, AT5G61970,
AT5G61997, AT5G62280, AT5G62300, AT5G62627, AT5G62730, AT5G62760, AT5G62950, AT5G63100, AT5G63220, AT5G63350, AT5G63370, AT5G63550, AT5G63630, AT5G64090, AT5G64130, AT5G64150, AT5G64190, AT5G64220, AT5G64230, AT5G64395, AT5G64420, AT5G64450, AT5G64540, AT5G64640, AT5G64670,
AT5G64685, AT5G64816, AT5G65120, AT5G65170, AT5G65274, AT5G65305, AT5G65320, AT5G65340, AT5G65400, AT5G65490, AT5G65520, AT5G65685, AT5G65820, AT5G65860, AT5G66050, AT5G66340, AT5G66440, AT5G66540, AT5G66670, AT5G66815, AT5G66930, AT5G66950, AT5G66970, AT5G67140, AT5G67411,
AT5G67510, AT5G67630, AT5G67640, AT5MAT, ATARCA, AtATG18a, ATATH8, ATB' ALPHA, ATB' GAMMA, AtCDC48B, AtCDC48C, ATCHX8, ATCOAE, ATCSLB05, ATE1, ATECP31, ATG18H, ATG2, ATG3, ATG6, ATG8C, ATG8D, ATG8E, ATHSRP54A, ATJ1,
ATJ6, ATKRS-1, ATL5, ATM, ATMDAR2, ATMIN7, ATML1, AtMT4a, AtMT4b, ATP-PRT2, ATPMEPCRC, ATPP2-B3, ATPQ, ATR, ATRBP45C, ATRZ-1A, AtRZ-1b, AtRZ-1c, ATS9, ATSMC2, AtSPO22, ATSTE14B, ATTRX4, ATWHY2, ATX1,
AUG3, AUG7, AUR1, AUR3, AXR4, AXS2, AZG2, AZI1, BAM1, BAM2, BAM5, BAN, BARS1, BAS1, BAT1, BBM, BBX12, BBX14, BBX15, BCA3, BCA5, BCAT3, BEE2, BEE3, BEL10,
BETA-VPE, BG3, BG5, BGAL1, BGAL14, BGLU27, BGLU28, BGLU3, BGLU31, BGLU32, BGLU47, bHLH093, BHLH101, bHLH121, bHLH39, BIR6, BLH1, BLH2, BLH3, BLH5, BLOS2, BNQ2, BOB1, BON3, BOP1,
BOU, BPC4, BPC6, BPC7, BPM2, BPM4, BPM5, BRG1, BRK1, BRL1, BRL2, BSK10, BSK7, BSL2, BST1, BSU1, BT3, BTF3, BTI1, BZIP17, bZIP4, BZIP53, bZIP6, bZIP68, bZIP7,
C2, CA1, CA2, CAC1, CAC2, CAF1b, CAL, CAM5, CAM6, CAND1, CARAB-AK-LYS, CAT9, CAX7, CBP20, CCB1, CCC1, CCD8, CCR1, CCR2, CCS52A2, CCT, CCT2, CDC20.1, CDC20.5, CDC48,
CDC5, CDKB2;1, CDKB2;2, CDKC;1, CDKE;1, CDPK19, CDPK6, CDPK9, CEF, CEL2, CENP-C, CER3, CER4, CERK1, CEV1, CFM2, CFM3B, CGLD27, CHAL, CHI, ChlAKR, CHLI1, CHLM, CHR17, CHR24,
chr31, CHR4, CHR5, CHX11, CHX15, CHX2, chx28, CHX6A, CIA2, CIB1, CID10, CID11, CID4, CID6, CIL, CINV1, CIPK1, CIPK16, CIPK17, CIPK20, CIPK4, CKA1, ckl5, CKL6, CKS2,
CKX2, CKX5, CKX7, CLC-A, CLC-C, CLE10, CLE16, CLE17, CLE18, CLE19, CLE27, CLE40, CLE5, CLL1, CLPB2, CLPP4, CLPS5, CM3, CML23, CML38, CMPG1, CNGC16, CNGC7, CNGC8, CNI1,
COB, COBL10, COL4, COP8, COPT3, COPT6, COQ3, COV1, COW1, COX10, COX19-2, CPC, CPFTSY, CPISCA, CPK13, CPK14, CPK17, CPK18, CPK20, CPK31, CPK7, CPL1, Cpn60beta3, cPT4, cPT9,
CPUORF7, CRCK3, CRF10, CRF11, CRK, CRK10, CRK12, CRK21, CRK31, CRK37, CRK38, CRK5, CRK8, CRR2, CSDP1, CSK, CSLA01, CSLB06, CSLC12, CSLG3, CSN6B, CSP3, CSTF64, CSTF77, CSY5,
CTC1, CUL1, CUL4, CVL1, cwINV4, CXIP4, CYB-1, CYC1BAT, CYCA1;2, CYCB1;5, CYCB3;1, CYCT1;4, CYP38, CYP59, CYP702A3, CYP705A12, CYP705A24, CYP705A28, CYP705A8, CYP707A2, CYP708A2, CYP709B2, CYP71A14, CYP71A16, CYP71A19,
CYP71A21, CYP71B12, CYP71B2, CYP71B23, CYP71B30P, CYP71B7, CYP72A13, CYP78A5, CYP81D6, CYP81F3, CYP81F4, CYP81K2, CYP83A1, CYP86A8, CYP86C1, CYP87A2, CYP94B1, CYP94D1, CYP96A12, CYP96A15, CYP98A3, CYSA, D6PK, DAA1, DAG1,
DBE1, DBP1, DCL1, DCP1, DDL, DEAR2, DEG15, DEG3, DEG7, DEK1, DELTA-TIP, DES-1-LIKE, DFL1, DGD2, DGK6, DGL, DIC2, DIC3, DIM1A, DIN2, DIN4, DIS1, DL1, DMR6, DMS11,
DNF, dNK, DOF2, DOF2.4, DOF4.3, DOX1, DPA, DR4, DRB2, DREB26, DREB2A, DREB2C, DRM3, DRNL, DRP5A, DSK2, DTA2, DUF 10, DUF7, DUO3, DVL21, DWA1, DWF4, E1 ALPHA, E13L3,
EBF1, EBF2, EBP, EBS, ECHIA, ECT2, ECT6, ECT7, EDA1, EDA14, EDA16, EDA18, EDA2, EDA25, EDA30, EDA31, EDA39, EDA40, EDA41, EDA8, EDL1, EDM2, EDS16, EER4, EER5,
EFS, EGY1, EIF2 BETA, EIF2 GAMMA, EIF3A, EIF3G1, EIF4A-III, EIF4B2, EIF4G, eIF6A, eIFiso4G2, EIL3, EIN2, EIN3, ELF3, ELF4-L1, ELF5, ELF8, ELIP1, ELP, EM1, EMB1030, EMB1135, emb1138, EMB1144,
EMB1241, emb1379, EMB140, emb1507, emb1644, EMB1687, EMB1691, emb1967, EMB1968, EMB2001, EMB2016, emb2076, emb2171, EMB2217, EMB2271, EMB2296, EMB2656, EMB2730, emb2734, emb2739, EMB2745, EMB2765, EMB2769, EMB2770, EMB2773,
EMB2775, EMB2777, EMB2785, EMB2816, EMB2820, EMB3012, EMB3113, EMB3114, EMB3120, EMB3123, EMB3142, EMB93, EMB975, EMF1, EMF2, EML1, EML2, EML3, EMS1, ENT7, EP1, ERD2, ERD5, ERD6, ERF1,
ERF104, ERF15, ESC, ESD4, ESE3, ESP1, ESP3, ETG1, ETT, EXL5, EXL6, EXO70E1, EXO70F1, EXO70H1, EXO70H5, EXPA15, EXPA6, EXPA9, EXPB3, FAB1A, FAD8, FAF3, FAF4, FAH1, FAR1,
FAR4, FAR7, FAR8, FAS1, FATB, FBA5, FBH2, FBH4, FBL17, FBS1, FBS3, FBS4, FBX2, FD, FD1, FDM4, FER, FEZ, FH4, FH8, FHY3, FIB1, FIP2, FKBP12, FKBP53,
FKD1, FLC, FLK, FLN1, FLOT1, FLP1, FLS1, FLS2, FLS3, FMO GS-OX1, FOA1, FOLB3, FRA1, FRI, FRO1, FTRA2, ftsh10, FTSH6, ftsh9, FTSZ1-1, FUS12, FUS3, FUS6, FVE, FWA,
FY, G18E, G2484-1, GA1, GA20OX3, GA2OX2, GA2OX7, GA3OX2, GAD, GAD3, GAD4, GAE5, GAI, GALS2, GAMMA CA2, GAMMA CAL1, GAMMA-TIP, GAMT1, GATA13, GATA16, GATA20, GATA27, GATA5, GATA6, GAUT4,
GAUT6, GCR1, GDU2, GDU3, GDU4, GDU5, GEX3, GGR, GH9A4, GH9B13, GH9B9, GI, GIF2, GIL1, GILP, GIS, GLIP3, GLP4, GLP7, GLR1.1, GLR2.3, GLU2, GLX2-4, GN, GNC,
GolS10, GOS12, GP ALPHA 1, GPAT1, GPT2, GR-RBP2, GRF3, GRF5, GRF9, GRIK1, GSA1, GSL1, GSO2, GSR2, GSTF7, GSTU13, GSTU19, GSTU20, GSTU9, GT13, GTA2, GTB1, GTE2, GTE4, GTE7,
GTE8, GulLO2, GulLO5, GulLO7, GUT15, GYRA, GYRB2, HA1, HA2, HAB1, HAC2, HAC4, HAC5, HAI2, HAM2, HAP13, HAT22, HAT3, HB-3, HB-7, HB-8, HB2, HB24, HB25, HB28,
HB33, HB34, HB40, HB53, HCAR, HCD1, HCF244, HCS2, HD2B, HDA05, HDA15, HDA7, HDG1, HDG2, HDG3, HDG4, HDT4, HEC1, HEC2, hemb2, HIPP20, HIPP22, HIR2, HIRA, HIS4,
HKL3, HMA2, HMA5, HMG, HMG2, HMGB3, HMGB5, HMT2, HO3, HON4, Hop3, HPR3, HRB1, HRS1, HSFA6A, HSFB3, HSP60, Hsp81.4, HSP93-III, HT1, HTA12, HTA2, HTA6, HTB2, HTB4,
HTR11, HTR12, HUA2, HUB1, HVA22B, I-2, IAA10, IAA12, IAA13, IAA16, IAA29, IAA8, IAA9, IBM1, IBR10, IBR5, ICK3, ICK6, ICS2, IDD11, IDD12, IDD14, IDH-III, IDL4, IMB1,
IMPA-1, IMPA-6, IMPA-7, IMPA-9, INH3, INO, INP1, IP5PII, IPK2a, IPK2BETA, IPT5, IPT7, IQD1, iqd15, IQD19, IQD28, IQD29, iqd32, IRX1, ISU1, ISU2, ISU3, ITPK1, IWS1, IWS2,
JAG, JAZ1, JAZ4, JKD, JLO, JMJ18, JMJD5, KAN, KAN2, KAPP, KASI, KAT1, KAT2, KCO5, KCS1, KCS16, KCS19, KCS20, KCS3, KCS8, KCS9, KEA4, KEA5, KEG, Kin3,
KINESIN-13A, KIPK, KIS, KIWI, KNAT3, KNAT6, KP1, KT1, KTF1, KU80, LAC5, LACS2, LACS9, LARP1a, LARP1c, LARP6b, LAS, LAS1, LBA1, LBD18, LBD19, LBD28, LBD35, LBD39, LBD4,
LBD5, LBO1, LCD1, LCR11, LCR12, LCR28, LCR35, LCR47, LCR48, LCR49, LCR62, LCR72, LCR84, LCV1, LDL3, LEC2, LHCB2.1, LIG1, LIG6, LIN2, LINC2, LIS, LNG1, LOB, LOG2,
LOG3, LOG4, LOG5, LOH1, LON3, LON4, LOV1, LOX3, LOX5, LPA1, LPPgamma, LpxD2, LrgB, LSH1, LSH2, LSH4, LSH7, LSM1A, LSM2, LSM6B, LSM8, LSP1, LTL1, LUG, LUL1,
LUL3, LYM3, MAC3A, MAC3B, MAC5A, MAF1, MAF3, MAGO, MAN5, MAP3KA, MAP65-1, MAP65-7, MAP70-5, MAPKKK13, MAX2, MBD1, MBD10, MBD9, MBF1A, MBF1B, MC6, MC9, MCM2, MCM5, MCM6,
MCT1, MCT2, MDP40, MEA, MED10A, MED21, MED31, MED32, MED6, MED8, MED9, MEE12, MEE13, MEE15, MEE18, MEE22, MEE26, MEE27, MEE31, MEE38, MEE57, MEF22, MEI1, MEK1, MEO,
MES11, MET1, MET18, MFDX1, MFDX2, MGDC, MGT1, MGT6, MIF1, MIF2, MIF3, MIND, MIPS2, MIR157a, MIR158a, MIR158b, MIR159a, MIR159b, MIR160a, MIR164a, MIR166a, MIR166g, MIR167a, MIR168a, MIR168b,
MIR169k, MIR172b, MIR172c, MIR172d, MIR2111b, MIR319a, MIR319b, MIR393a, MIR393b, MIR394a, MIR396b, MIR399a, MIR402, MIR407, MIR417, MIR775, MIR778, MIR779, MIR824, MIR827, MIR829, MIR832, MIR845b, MIR852, MIR859,
MIR864, MIR865, MIR866, MIR869, MKK10, MKK8, ML1, ML3, MLP168, MLS, MMD1, MMH-1, MMT, MMZ2, MOR1, MORF9, MOS4, MPI7, MPK11, MPK17, MPK18, MPK5, MRB1, MRE11, MRN1,
MS1, mSFC1, MSH1, MSH6, MSL2, MSL4, MSL5, MSRB3, MSRB5, MSRB7, MT1B, MT2B, MTA, mtACP2, mtHsc70-1, MTM1, MUB1, MUB2, MUB6, MUG5, MUG6, MUG7, MUG8, MUR3, MVP1,
MYB0, MYB101, MYB105, MYB112, MYB115, MYB117, MYB119, MYB13, MYB17, MYB23, MYB27, MYB28, MYB3, MYB30, MYB32, MYB36, MYB37, MYB39, MYB3R-3, MYB43, MYB49, MYB51, MYB52, MYB53, MYB54,
MYB55, MYB59, MYB61, MYB64, MYB66, MYB69, MYB7, MYB80, MYB81, MYB86, MYB87, MYB92, MYB94, MYB96, MYC4, NAC001, NAC004, NAC007, NAC014, NAC019, NAC027, NAC047, NAC048, NAC057, NAC058,
NAC061, NAC062, NAC071, NAC074, NAC075, NAC083, NAC094, NAC095, NAC101, NAC103, NAC105, NAC2, NADP-ME2, NAI1, NAP1;3, NAP57, NAS2, NBP35, NDB1, NDP1, NDPK1, NF-YA5, NF-YB1, NF-YB10, NF-YB12,
NF-YB13, NF-YB5, NF-YB8, NF-YC11, NFD5, NGA1, NGA2, NIA1, NIA2, NIC3, NIP4;1, NIP5;1, NMD3, NMT2, NOP56, NOV, NP1, NPR3, NPSN12, NPSN13, NPX1, NRAMP4, NRB4, NRP1, NRP2,
NRPA1, NRPB1, NRPB10, NRPB11, NRPB2, NRPB4, NRPB5, NRPB7, NRPB8B, NRPD1A, NRPD1B, NRPE3B, NRT1.1, NRT1.5, NRT1.8, NRT1:2, NRT2.3, NRT2.4, NRT2.6, NRT2:1, NSH4, NSN1, NSP1, NSP2, NSP4,
NST1, NTF2A, NTH2, NTL9, NTRA, NTT, NUA, NUC, NUC-L1, NUDT17, NUDT21, NUDT22, NUDT24, NUDT4, NUDT6, NUDT9, NUDX25, NUP1, NUP155, NYC1, OBP1, OBP2, OBP3, OCT3, OCT5,
OFP18, OFP4, OFP9, OGG1, OHP2, OLEO1, OLI2, OMR1, OPT2, OPT6, OPT8, OPT9, ORP4A, ORP4B, OSB3, OTLD1, OTP80, P1R1, P58IPK, PA2, PAA1, PAB3, PAB4, PAC1, PAD1,
PAF2, PAI3, PAL4, PANC, PANK2, PAP11, PAP17, PAP23, PAP29, PAP3, PAPS3, PAR1, PAS1, PAS2, PAT1, PBC2, PBG1, PBP1, PBRP, pBRP2, PBS3, PCN, PCR2, PDCB4, pde194,
PDE329, PDE331, PDF1.2c, PDF2, PDIL5-2, PDK1, PDLP4, PDR2, PDV1, PDV2, PE11, PEN2, PEN3, PEP, PEPR1, PERK2, PERK8, PEX11B, PEX3, PEX4, PEX5, PFA-DSP4, PFD3, PFS2, PGP10,
PGSIP1, PHB5, PHB7, PHI-1, PHO1, PHO2, PHOT1, Phox3, PHR1, PHT1;1, PHT1;2, PHT1;3, PHT4;2, PI, PI-4KBETA1, PI4K GAMMA 4, PIA1, PID, PID2, PIF3, PIF4, PIN1AT, PIN6, PIN7, PIN8,
PIP1;5, PIP2B, PIP3, PIP5K2, PIPK11, PIT1, PKDM7D, PKT3, PLC1, PLDALPHA1, PLDGAMMA2, PLL5, PLP1, PLR1, Plsp2A, PMAT1, PME31, PMI1, PMP22, PMS1, PMSR1, PMSR3, PMT5, PNC2, PnsB3,
PnsL4, POK1, POLA3, POLD3, POLD4, PP2-A15, PP2-A8, PP2A, PP2A-3, PPa3, PPAN, PPCK1, PPK1, PPOX, PPR40, PPT2, PPX2, PRA1.G2, PRAF1, PRH75, PRK2A, PRMT6, PROPEP6, PRORP1, PRP3,
PRP4, PRP40A, PRP40B, PRSL1, PRT6, PRX52, PRXCA, PS2, PSAH2, PSBO1, PSBTN, PTAC12, PTAC15, PTAC16, PTAC17, PTF1, PTL, PTM, PTR2, PUB17, PUB19, PUB22, PUB23, PUB26, PUB29,
PUB43, PUM1, PUM11, PUM14, PUM21, PUM22, PUM23, PUM3, PUP5, PUT4, PUX1, PUX5, PYD4, PYL2, PYRB, QKY, QQT1, QWRF2, QWRF4, RA-5, RAB6A, RAB7A, RABA5d, RABA5E, RAC10,
RACK1B_AT, RACK1C_AT, RAD23D, RAD51C, RAD51D, RAD9, RAE1, RALF1, RALFL19, RALFL27, RALFL6, RanBPM, RANGAP1, RAP2.10, RAP2.7, RAP74, RAPTOR2, RAT5, RBL10, RBL4, RBOH F, RBOHD, RBP1, RBP45B, RBP47C,
RBP47C', RCF3, RCY1, RDR2, RDR6, RecQl3, RECQSIM, RER1B, RFC1, RFC2, RFI2, RGA1, RGD3, RGF3, RGF4, RGL2, RGLG2, RGXT3, RH36, RH8, RHA1, RHD6, RHF2A, RHL2, RHS14,
RIC5, RIC6, RIE1, RIK, RIN1, RIN3, RING, RIP1, RIPK, RKF1, RL2, RLK, RLP14, RLP18, RLP20, RLP29, RMA1, RMA2, ROC1, ROC3, ROC5, ROP9, ROPGEF11, ROPGEF14, ROT3,
ROXY2, RPA, RPB5E, RPC14, RPE, RPF3, RPK1, RPK2, RPL12-B, RPL15, RPL16A, RPL18, RPL21C, RPL23AA, RPL23AB, RPL24A, RPL27, RPL27AB, RPL34, RPL3B, RPL5B, RPN10, RPN12a, RPN12b, RPN13,
RPN1A, RPN1B, RPN8A, RPS10B, RPS13A, RPS15, rps15ae, RPS18C, RPS19, RPS5A, RPT2, RPT2a, RPT4A, RPT5A, RPT6A, RR16, RR19, RR23, RRA1, RRA2, RRC1, RRG, RS27A, RS2Z32, RSH4,
RSL1, RSL4, RSY3, RSZ22, RTE1, RTFL15, RTFL2, RTFL9, RTNLB3, RUB1, RUB3, RVE2, RWP1, SAB, SAC3C, SAC52, SADHU1-1, SAE2, SAG101, SAG24, SAL1, SAMBA, SAMTL, SAP, SAP18,
SARK, SBE2.2, SBP1, SBP3, SBT3.12, SBT4.12, SBT5.4, SCAMP5, SCD1, SCE1, SCL3, SCL30A, SCL8, SCPL45, SCRL23, SCRL26, SCRL5, SD2-5, SDG14, SDG16, SDG29, SDH2-2, SDH6, SEC1B, SEF,
SEP1, SEP2, SEP3, SEP4, SFR6, SGA2, SGP2, SGS3, SGT1A, SHM7, SHN1, SHP2, SHS1, SIAR1, SIP1, SK11, SK13, SK14, SK15, SK16, SK18, SK21, SK3, SK32, SK4,
SKdZeta, SKIP, SKIP2, SKP1, sks10, sks11, sks12, sks9, SLAH3, SLG1, SLK1, SLT1, SMAP1, SMAP2, smB, SMB, SmD3, SMG7, SMP2, SMU1, SMZ, SNF4, SNF7.2, SNL3, SNL5,
SNL6, SNOR105, SNOR111, SNOR37-2, SNOR77, SNRNP-G, SNX1, SNZ, SOB3, SOG1, SOS2, SP1L5, SPA1, SPI, SPL10, SPL11, SPL2, SPL4, SPP1, SPT, SPT16, SR, SR34, SRD2, SRFR1,
SRP2, SRP3, SRR1, SRS3, SRS4, SRT1, SRX, STIPL1, STK, STM, STN1, STOMAGEN, STOP1, STP2, STRS2, STS, STY1, STY2, STY8, STZ, SUB, SULTR1;1, SULTR1;2, SULTR1;3, SULTR3;1,
SULTR3;2, SUMO1, SUMO3, SUO, SUP, SUS2, SUS3, SUVH9, SUVR4, SVB, SVL2, SVP, SWEET10, SWEET11, SWEET7, SWP, SYCO ARATH, SYD, SYP121, SYP131, SYP42, SYP61, SYP72, SYP73, TAF4,
TAF8, TAP46, TAR2, TAS3, TBL4, TBL41, TCH2, TCL1, TCP-1, TCP1, TCP14, TCP17, TCP2, TCP24, TCP4, TCP5, TCP8, TCX2, TEL1, TEM1, TFIIB, TFIIIA, TFIIS, TGA10, TGG1,
TH1, TH7, THA1, THH1, THI1, THO2, THO7, Tic20-I, Tic20-IV, Tic20-V, TIF3H1, TIL2, TIM17-2, TIM23-3, TINY2, TIP4;1, TIR1, TKI1, TKL, TLL1, TLP1, TMO6, TO2, TOC120, TOC159,
TOC34, TOC75-I, TOC75-III, TOE2, TOM2B, TOM40, TOM5, TON1A, TOP1ALPHA, TOPP8, TOR1, TPPE, TPR15, TPR2, TPS02, TPS04, TPS10, TPS11, TPS13, TPS8, TPX2, TRB1, TRE1, TRFL2, TRM18,
TRM19, TRM28, TRM6, TRM7, TRM8, TRP1, TRX3, TRX5, TRXF2, TSC10A, TSK, TSL, TT1, TT16, TTA2, TTG1, TTL, TTL1, TTN7, TTN8, TTN9, TUA3, TUA5, TUB1, TUB2,
TUB7, ty2, U1-70K, U1A, U2A', U2B'', U3B, U49.1, UBC1, UBC12, UBC22, UBC26, UBC27, UBC30, UBC31, UBC33, UBC6, UBP13, UBP19, UBP1A, UBP20, UBP21, UBP23, UBP24, UBP26,
UBQ1, UBQ12, UBQ7, UCH2, UCL1, UCN, UCNL, UCP2, UEV1D-4, UFO, UGE3, UGE5, UGT73B5, UGT73D1, UGT74F1, UGT78D3, UGT84B1, UGT84B2, UKL2, ULP1D, ULT2, UMAMIT11, UMAMIT12, UMAMIT17, UMAMIT20,
UMAMIT25, UMAMIT31, UMAMIT32, UMAMIT35, UMAMIT4, UMAMIT41, UMAMIT8, UNE16, UNE6, UPF3, UPL6, UPS3, URO, UTR6, VAB3, VAMP728, VDAC3, VGD1, VGDH1, VHA-A1, VHA-E3, VIM3, VIM5, VIN3, VIP2,
VIP5, VND1, VOZ1, VOZ2, VPS11, VPS20.2, VPS24.2, VPS28-2, VPS37-1, VSP2, VSR7, VTE1, WAG1, WAK1, WDR55, WIN2, WIP4, WNK10, WNK3, WNK7, WNK8, WOL, WOX1, WOX11, WR3,
WRKY21, WRKY3, WRKY31, WRKY35, WRKY4, WRKY48, WRKY49, WRKY51, WRKY56, WRKY57, WRKY6, WRKY62, WRKY68, WSD1, XBAT35, XCP2, XI-I, XIA, XIC, XIH, XIP1, XK-2, XLG2, XRN2, XRN3,
XRN4, XT1, XTH1, XTH18, XTH2, XTH24, XTH30, XTH31, XTH32, XTH4, XTH7, XYL1, Y14, YAB2, YAB3, YAB5, YAO, YLMG1-1, YLS8, YUC1, YUC10, YUC11, YUC2, YUC3, YUC5,
YUC7, YUC8, ZAT, ZCF37, ZCF61, ZF3, ZFP10, ZFP11, ZIFL1, ZIM, ZIP10, ZIP12, ZIP3, ZIP8, ZR3, ZWI
